# GO0030166 proteoglycan biosynthetic process

Organism: Mus musculus
Source: miEAA, miRWalk GO mature

microRNAs (5):
mmu-miR-1a-3p mmu-miR-149-5p mmu-miR-340-5p mmu-miR-15a-5p mmu-miR-362-5p
